tirofiban
Homo sapiens, Probes & Drugs

Targets (5):
- ITGA2B (integrin subunit alpha 2b): antagonist
- SLC6A4 (solute carrier family 6 member 4): biochemical pActivity 5.0
- ITGAV (integrin subunit alpha V): biochemical pActivity 7.96; cellular pActivity 4.11
- ITGB3 (integrin subunit beta 3): biochemical pActivity 7.96; cellular pActivity 4.11
- CHRM2 (cholinergic receptor muscarinic 2): biochemical pActivity 4.69
